Gene list: Metaphyseal chondromatosis with D-2-hydroxyglutaric aciduria ORPHA:99646
Species: Homo sapiens
Database: Enrichr library Orphanet Augmented 2021
Set type: genes associated with a disease
Resource: http://www.orphadata.org/

Genes (101):
PCSK9, CTNNA1, DSG2, CYFIP1, HSP90B1, SLC39A1, PRDX1, SCARB2, NR2F6, PDIA6, ACSL3, NUDT12, VDAC1, PRDX4, FZD5, HIBADH, HSD17B4, SLC31A1, MMP15, UGDH, TOM1L1, HSPD1, PIR, ALDH1B1, TSPAN12,
LRP5, PSMB5, KCTD3, SPR, SCD, GNG12, CTNND1, FDPS, HMGB3, HMGCR, TP53I3, SORD, PTGR1, MPZL1, LAMC1, UNC13B, DHCR24, AHCY, IARS2, JPT2, ERLIN2, PCBD1, SERINC2, C1orf226, TMEM14C,
NSDHL, NHSL3, PDIA5, FH, RPN2, PDIA4, ARHGEF16, PRDX3, NQO1, SEPTIN10, TMEM97, LRRC42, LGR4, SDC1, ANG, STEAP1, TMEM37, PON2, PTGFRN, RAB17, FNBP1L, ADH5, MLEC, PPIC, CYP51A1,
MTFR1, STT3A, ECHS1, KDELR2, HMGCS1, GGH, SOCS6, CD276, CLDN12, MGST1, MTCH2, MSMO1, SNX7, SQLE, AMACR, CTNNB1, CLDN23, RIDA, NECTIN2, GDF15, MINPP1, TSPAN6, ACAT2, SLC25A13, IDH1,
HYAL2
